SPCS3 (Homo sapiens): relations recorded in curated interaction databases

SPCS3 interacts with ABCB6 (BioGRID) [PMID 33961781]; ANKRD46 (BioGRID) [PMID 35271311]; ATXN1 (IntAct/BioGRID) [PMID 25959826, 32814053]; CA9 (BioGRID) [PMID 28692057]; CALR3 (BioGRID) [PMID 31056421]; CANX (IntAct/BioGRID) [PMID 29568061, 35271311]; CDC42 (BioGRID) [PMID 31871319]; CFTR (IntAct) [PMID 36012204]; CSPG4 (BioGRID) [PMID 33961781]; CST8 (BioGRID) [PMID 33961781]; CYB5R3 (BioGRID) [PMID 35271311]; DDOST (BioGRID) [PMID 35271311]; DISC1 (IntAct/BioGRID) [PMID 29961565]; DNAJC1 (BioGRID) [PMID 33957083]; DNAJC25 (BioGRID) [PMID 33957083]; DNLZ (BioGRID) [PMID 33961781]; DSTYK (BioGRID) [PMID 33961781]; ENTPD6 (BioGRID) [PMID 33961781]; ESR1 (IntAct/BioGRID) [PMID 31527615]; ESR2 (BioGRID) [PMID 29509190]; EVC2 (IntAct/BioGRID) [PMID 26638075]; FBXO6 (BioGRID) [PMID 22268729]; FKBP8 (BioGRID) [PMID 32877691]; GGT7 (BioGRID) [PMID 33961781]; GNB2 (BioGRID) [PMID 33961781].
SPCS3 interacts with GPC1 (BioGRID) [PMID 33961781]; HLA-DPB1 (BioGRID) [PMID 33961781]; HNF4A (BIND) [PMID 14988562]; HSCB (IntAct/BioGRID) [PMID 28380382]; HSPA5 (BioGRID) [PMID 33961781]; HTRA3 (BioGRID) [PMID 33961781]; HTT (IntAct) [PMID 32814053]; ITFG1 (BioGRID) [PMID 25437307]; LAMA3 (BioGRID) [PMID 33961781]; LAMP1 (IntAct/BioGRID) [PMID 29568061]; LMBR1L (BioGRID) [PMID 31073040]; LRP11 (BioGRID) [PMID 33961781]; LRRC41 (BioGRID) [PMID 33961781]; LRRC59 (BioGRID) [PMID 34079125]; MADD (BioGRID) [PMID 33961781]; MAN1B1 (BioGRID) [PMID 33961781]; MAPT (IntAct) [PMID 35063084]; MCM2 (BioGRID) [PMID 25963833]; MEGF8 (BioGRID) [PMID 33961781]; MIA2 (BioGRID) [PMID 33961781]; MIA3 (BioGRID) [PMID 33961781]; MYC (BioGRID) [PMID 36424410]; NCAPD3 (IntAct) [PMID 29028794]; NCLN (BioGRID) [PMID 35271311]; NEU1 (BioGRID) [PMID 33961781].
SPCS3 interacts with NOMO1 (BioGRID) [PMID 33961781]; NPC1 (BioGRID) [PMID 33144569]; NR3C1 (BioGRID) [PMID 31182584]; NUBPL (BioGRID) [PMID 33961781]; OS9 (BioGRID) [PMID 33961781]; OTULINL (BioGRID) [PMID 31056421]; PC (BioGRID) [PMID 33961781]; PDIA4 (BioGRID) [PMID 34079125]; PGRMC1 (BioGRID) [PMID 35271311]; PGRMC2 (BioGRID) [PMID 35271311]; PRKAB2 (IntAct) [PMID 24625528]; PRKD2 (BioGRID) [PMID 33961781]; PRKN (BioGRID) [PMID 35509820]; PTPN1 (BioGRID) [PMID 32877691]; PTPRO (BioGRID) [PMID 27432908]; RAB6B (BioGRID) [PMID 35271311]; RAC1 (BioGRID) [PMID 31871319]; RAC2 (BioGRID) [PMID 31871319]; RAF1 (BioGRID) [PMID 36244648]; RAN (BioGRID) [PMID 35271311]; RAP2B (BioGRID) [PMID 33961781]; RAP2C (BioGRID) [PMID 33961781]; RHOA (BioGRID) [PMID 31871319]; RHOC (BioGRID) [PMID 31871319]; RHOD (BioGRID) [PMID 31871319].
SPCS3 interacts with RHOF (BioGRID) [PMID 31871319]; RHOG (BioGRID) [PMID 31871319]; RHOT2 (BioGRID) [PMID 32877691]; RNF4 (BioGRID) [PMID 29180619]; RTN4R (BioGRID) [PMID 33961781]; RUSF1 (BioGRID) [PMID 33961781]; SEC11A (BioGRID) [PMID 33961781]; SEC11C (IntAct/BioGRID) [PMID 28514442, 33961781]; SEC61B (BioGRID) [PMID 34079125]; SEC63 (BioGRID) [PMID 33957083]; SFXN2 (BioGRID) [PMID 33961781]; SPCS1 (BioGRID) [PMID 33961781]; SPCS2 (BioGRID) [PMID 33961781]; ST7 (BioGRID) [PMID 29395067]; STK4 (BioGRID) [PMID 35271311]; SYNE3 (BioGRID) [PMID 34079125]; TCP11L1 (BioGRID) [PMID 33961781]; TCTN1 (IntAct/BioGRID) [PMID 26638075]; TCTN2 (IntAct/BioGRID) [PMID 26638075]; TCTN3 (IntAct/BioGRID) [PMID 26638075]; TGOLN2 (BioGRID) [PMID 35696571]; TMEM106B (BioGRID) [PMID 33545068]; TMEM132A (BioGRID) [PMID 33961781]; TMEM147 (BioGRID) [PMID 35271311]; TMEM17 (IntAct/BioGRID) [PMID 26638075].
SPCS3 interacts with TMEM216 (IntAct/BioGRID) [PMID 26638075]; TMEM67 (IntAct/BioGRID) [PMID 26638075]; TNIK (BioGRID) [PMID 33961781]; TRIM25 (BioGRID) [PMID 29117863]; TRIM28 (BioGRID) [PMID 29955894]; TRIM67 (BioGRID) [PMID 36215168]; TUBA1A (BioGRID) [PMID 33961781]; TUBB3 (BioGRID) [PMID 33961781]; UBR1 (BioGRID) [PMID 33961781]; UBR2 (BioGRID) [PMID 33961781]; UFD1 (IntAct/BioGRID) [PMID 30021884]; VAPA (BioGRID) [PMID 35271311]; VAPB (BioGRID) [PMID 35271311]; VDAC3 (BioGRID) [PMID 31536960]; XRCC3 (BioGRID) [PMID 33961781].
SPCS3 is in a complex with SEC11A (IntAct) [PMID 14681455, 34388369]; SEC11C (IntAct) [PMID 14681455, 34388369]; SPCS1 (IntAct) [PMID 14681455, 34388369]; SPCS2 (IntAct) [PMID 14681455, 34388369].